respiratory electron transport chain
Macaca mulatta, Gene Ontology annotations

A process in which a series of electron carriers operate together to transfer electrons from donors such as NADH and FADH2 to any of several different terminal electron acceptors to generate a transmembrane electrochemical gradient.

Identifier: GO:0022904
Synonyms: electron transfer
Parent terms: is a electron transport chain; part of cellular respiration
Child terms with annotated genes: aerobic electron transport chain (65); ATP synthesis coupled electron transport (70)
Aspect: biological process
Evidence codes: IBA biological aspect of ancestor; IEA electronic annotation; ISS sequence or structural similarity

Genes annotated directly (2):
- NDUFA5 (NADH:ubiquinone oxidoreductase subunit A5): involved in, IBA; IEA
- PPARGC1A (PPARG coactivator 1 alpha): involved in, ISS

Genes annotated directly: involved in, IEA (10):
- ETFA (electron transfer flavoprotein subunit alpha)
- PINK1 (PTEN induced kinase 1)
- VPS54 (VPS54 subunit of GARP complex)
- ETFB (electron transfer flavoprotein subunit beta)
- CYTB (cytochrome b)
- ETFDH (electron transfer flavoprotein dehydrogenase)
- AIFM2 (AIF family member 2)
- COX3 (cytochrome c oxidase subunit III)
- SDHA (succinate dehydrogenase complex flavoprotein subunit A)
- PLEC (plectin)

Genes annotated directly: involved in, IBA (4):
- A0A5F8AHJ1
- SDHB (succinate dehydrogenase complex iron sulfur subunit B)
- COX1 (cytochrome c oxidase subunit I)
- NDUFS4 (NADH:ubiquinone oxidoreductase subunit S4)

Further genes annotated to more specific terms (68):
- COX4I2 (cytochrome c oxidase subunit 4I2)
- COX4I1 (cytochrome c oxidase subunit 4I1)
- SDHAF2 (succinate dehydrogenase complex assembly factor 2)
- COX8C (cytochrome c oxidase subunit 8C)
- CYC1 (cytochrome c1)
- LOC711326 (succinate dehydrogenase complex, subunit D, integral membrane protein)
- COX6A2 (cytochrome c oxidase subunit 6A2)
- A0A5F8AKN5
- COX5A (cytochrome c oxidase subunit 5A)
- NDUFC2 (NADH:ubiquinone oxidoreductase subunit C2)
- A0A1D5RG69
- NDUFS3 (NADH:ubiquinone oxidoreductase core subunit S3)
- SDHD (succinate dehydrogenase complex subunit D)
- ND4 (NADH dehydrogenase subunit 4)
- A0A5F7ZJ50
- MT-CO2
- NDUFB9 (NADH:ubiquinone oxidoreductase subunit B9)
- UQCRH (ubiquinol-cytochrome c reductase hinge protein)
- NDUFB8 (NADH:ubiquinone oxidoreductase subunit B8)
- NDUFA10 (NADH:ubiquinone oxidoreductase subunit A10)
- COX8A (cytochrome c oxidase subunit 8A)
- UQCRB (ubiquinol-cytochrome c reductase binding protein)
- COX7A2L (cytochrome c oxidase subunit 7A2 like)
- A0A1D5RE69
- NDUFA7 (NADH:ubiquinone oxidoreductase subunit A7)
- NDUFS8 (NADH:ubiquinone oxidoreductase core subunit S8)
- NDUFA12 (NADH:ubiquinone oxidoreductase subunit A12)
- NDUFA11 (NADH:ubiquinone oxidoreductase subunit A11)
- COX7B2 (cytochrome c oxidase subunit 7B2)
- COX7A1 (cytochrome c oxidase subunit 7A1)
- COX7B (cytochrome c oxidase subunit 7B)
- COX5B (cytochrome c oxidase subunit 5B)
- ND3 (NADH dehydrogenase subunit 3)
- F7G769
- MBD3 (methyl-CpG binding domain protein 3)
- NDUFA8 (NADH:ubiquinone oxidoreductase subunit A8)
- NDUFS7 (NADH:ubiquinone oxidoreductase core subunit S7)
- NDUFS6 (NADH:ubiquinone oxidoreductase subunit S6)
- A0A5K1VQ37
- UQCR11 (ubiquinol-cytochrome c reductase, complex III subunit XI)
- ND2 (NADH dehydrogenase subunit 2)
- LOC707227
- NDUFS2 (NADH:ubiquinone oxidoreductase core subunit S2)
- SLC25A51 (solute carrier family 25 member 51)
- SDHC (succinate dehydrogenase complex subunit C)
- LOC702309 (succinate dehydrogenase cytochrome b560 subunit, mitochondrial)
- LOC700087
- COX6C (cytochrome c oxidase subunit 6C)
- LOC721639 (NADH dehydrogenase [ubiquinone] iron-sulfur protein 2, mitochondrial pseudogene)
- NDUFS1 (NADH:ubiquinone oxidoreductase core subunit S1)
- UQCRQ (ubiquinol-cytochrome c reductase complex III subunit VII)
- LOC705178 (cytochrome b-c1 complex subunit Rieske, mitochondrial)
- LOC696956
- CYCS (cytochrome c, somatic)
- LOC701966 (succinate dehydrogenase cytochrome b560 subunit, mitochondrial)
- NDUFV1 (NADH:ubiquinone oxidoreductase core subunit V1)
- COX7C (cytochrome c oxidase subunit 7C)
- COX2 (cytochrome c oxidase subunit II)
- TOPORS (TOP1 binding arginine/serine rich protein, E3 ubiquitin ligase)
- A0A5F7Z7D4
- COX7A2 (cytochrome c oxidase subunit 7A2)
- NDUFV3 (NADH:ubiquinone oxidoreductase subunit V3)
- ND4L (NADH dehydrogenase subunit 4L)
- NDUFB3 (NADH:ubiquinone oxidoreductase subunit B3)
- NDUFB6 (NADH:ubiquinone oxidoreductase subunit B6)
- NDUFB2 (NADH:ubiquinone oxidoreductase subunit B2)
- NDUFV2 (NADH:ubiquinone oxidoreductase core subunit V2)
- ND5 (NADH dehydrogenase subunit 5)
